# double-stranded DNA binding

Organism: Canis lupus familiaris
Source: Gene Ontology annotations
Aspect: molecular function
Further genes annotated only to more specific terms: 1256
Evidence codes: IBA biological aspect of ancestor; IEA electronic annotation; ISS sequence or structural similarity

Binding to double-stranded DNA.

Genes annotated directly (11):
- CENPS (centromere protein S): contributes to, IEA
- CENPX (centromere protein X): contributes to, IEA
- MSH2 (mutS homolog 2): contributes to, IBA; IEA | enables, IEA
- MSH5 (mutS homolog 5): contributes to, IBA | enables, IEA
- MSH6 (mutS homolog 6): contributes to, IBA; IEA | enables, IEA
- NR4A1 (nuclear receptor subfamily 4 group A member 1): enables, ISS
- PCID2 (PCI domain containing 2): enables, IEA; IBA
- RAD51 (RAD51 recombinase): enables, IEA; ISS; IBA
- XRCC5 (X-ray repair cross complementing 5): contributes to, IBA | enables, IEA
- XRCC6 (X-ray repair cross complementing 6): contributes to, IBA | enables, IEA
- ZCCHC3 (zinc finger CCHC-type containing 3): enables, IEA; IBA

Genes annotated directly: enables, IEA (51):
APTX, ARID4A, ATF3, BANF1, CGGBP1, CRY1, DHX35, DHX9, FOS, FOSB, FOSL1, FOSL2, GTF2H4, HMGB2, JDP2, KIN, LMNB1, LOC100684414, LOC610407, MEN1, MSH3, MSH4, MTERF1, NEIL3, NKX2-8,
NLRP1, NTHL1, NUCKS1, PAX4, PNKP, POLG2, POLR3F, PURA, RAD51AP1, REXO4, SARM1, SMAD2, SP1, SP3, SPRTN, SUB1, SYCP1, TARDBP, TDG, TDP1, TOP1, TREX1, ZMPSTE24, ZNF215, ZNF454,
ZSCAN16

Genes annotated directly: enables, IBA; IEA (9):
A0A8I3PMJ3, CAMTA1, CAMTA2, CGAS, DMC1, H1-0, MNDA, PSMC3IP, RAD51B

Genes annotated directly: enables, IBA (6):
- A0A8I3NNQ0
- A0A8I3PNY9
- H1-3 (H1.3 linker histone, cluster member)
- H1-4 (H1.4 linker histone, cluster member)
- H1-5 (H1.5 linker histone, cluster member)
- SETMAR (SET domain without mariner transposase fusion)

Identifier: GO:0003690
Synonyms: dsDNA binding
Parent terms: is a DNA binding
Child terms with annotated genes: double-stranded telomeric DNA binding (7); double-stranded methylated DNA binding (6); mismatched DNA binding (13); hemi-methylated DNA-binding (3); supercoiled DNA binding (3); DNA-DNA tethering activity (3); sequence-specific double-stranded DNA binding (1270)
